Fetal Resorption
Homo sapiens, Harmonizome dataset CTD Gene-Disease Associations

Link: http://ctdbase.org/detail.go?type=disease&acc=MESH:D005327
Set type: disease
Association: gene-disease associations by manual literature curation
Measurement: association by literature curation

Genes (241):
CGB3, PRL, MAPK1, CCND1, MAPK3, BCL2, TNF, CAT, BAX, AKT1, CASP3, RELA, TGFB3, VEGFA, CYP1B1, SOD1, GJA1, GATA6, IGFBP1, GSTM3, SOD2, ESR1, KDR, IFNG, GSTP1,
COL1A1, F2R, CYP11A1, VIM, APP, STAR, ATP2A2, PRSS12, ITGB1, MECP2, NFIA, ID3, ACTA2, GADD45B, IL6, DNMT1, IL4, NKTR, FN1, MAOA, SNU13, NT5E, NRIP1, NUPR1, BCL2L13,
USPL1, GPX1, MAPT, ITIH5, STIP1, ATP6V0C, COL1A2, MYC, EEF1A1, NR3C1, PTGS2, CCNB1, MMP9, ALB, ALDH9A1, FGA, HSPE1, SOAT1, PSMB6, STAT3, FAS, TGFB1, INHBA, MEF2A, AR,
HSD3B1, EDN1, DUSP1, MDM2, IGF1, KLF6, LPL, CDH1, HSPB1, HDAC2, NOS2, DCAF12L1, HSPH1, LDHA, GLUL, TIMP3, MMP2, HSD11B2, CSNK1A1, CYBB, CYP1A1, CDK2, ID1, CFLAR, SIX5,
KRT8, GNAI1, VPS29, MAPK15, TEK, NFKB1, RUNX1, CREB1, PLOD2, RTN4, CASP9, CDKN1A, ADIPOR2, MAT2A, GSK3B, WNT5A, ALCAM, ID2, SENP6, CCL2, SCARB1, IL1B, SPRR1B, TMEM33, CASP7,
FABP4, DHRS3, CTSD, HEXB, CELSR3, GOLT1B, RANBP2, HSP90AA1, GADD45A, ALDH2, NFE2L2, S100A14, RAB5B, RALGAPA1, USF2, HERPUD1, SOX9, NR4A1, CEBPA, AKT2, LONRF3, PDIA6, VCAM1, MIOX, PFKFB2,
PLEKHA1, HSPD1, HIF3A, MYLK, NQO1, PPARG, NFIL3, DNMT3A, SLC32A1, CTPS2, EPN2, MLLT3, SERPINE1, TENM3, FABP3, TP53, KRT19, HSPA8, EGR1, CCN2, CYP7B1, IL2, ENAH, AHR, HDAC1,
IRX5, TSC22D3, TFRC, HEXA, ATF2, PDGFRA, DNAJB9, PRDX6, MSMO1, PPARA, ODC1, CPD, DIO2, PAK2, DNAJB1, CDK4, TSC22D1, PRLR, EGFR, FKBP5, TPM1, PDGFC, PSMB7, DHFR, RIF1,
EGR2, SLC3A2, TJP1, GADD45G, G6PC1, CTTN, GSTA2, JUND, FBLN2, GDF10, UQCRC2, HSPA9, GCNT2, IL12B, GRIN1, MAP4K4, CDC25C, GRK5, CDC20, CYP3A4, DNAJA2, ANXA2, FOS, RARA, ADAMTSL1,
BDNF, BCL2L1, HYOU1, FTH1, CEL, POU2F3, PAK1, PGR, ENTPD5, CXCL8, CDK1, ASNS, HOXA1, C9, HYAL3, IER3
